Dermal translucency
Homo sapiens, Human Phenotype Ontology gene annotations

An abnormally increased ability of the skin to permit light to pass through (translucency) such that subcutaneous structures such as veins display an increased degree of visibility.

Identifier: HP:0010648
Synonyms: Translucent skin
Parent terms: is a Abnormal skin morphology

Genes with this phenotype in their diseases (33):
- TGFBR2 (transforming growth factor beta receptor 2): Loeys-Dietz syndrome 2 (OMIM:610168, 7/13)
- SOX18 (SRY-box transcription factor 18): hypotrichosis-lymphedema-telangiectasia-renal defect syndrome (OMIM:137940, 2/4)
- PPP1CB (protein phosphatase 1 catalytic subunit beta): Noonan syndrome-like disorder with loose anagen hair 2 (OMIM:617506, 1/8)
- PRDM5 (PR/SET domain 5): Brittle cornea syndrome (ORPHA:90354, occasional)
- FOCAD (focadhesin): liver disease, severe congenital (OMIM:619991, 1/14)
- TGFBR1 (transforming growth factor beta receptor 1): Loeys-Dietz syndrome 1 (OMIM:609192, 11/34)
- COL1A2 (collagen type I alpha 2 chain): combined osteogenesis imperfecta and Ehlers-Danlos syndrome 2 (OMIM:619120, 5/5)
- LMNA (lamin A/C): Restrictive dermopathy (ORPHA:1662, very frequent)
- PRKAR1A (protein kinase cAMP-dependent type I regulatory subunit alpha): Carney complex, type 1 (OMIM:160980, 1/1)
- SMAD3 (SMAD family member 3): aneurysm-osteoarthritis syndrome (OMIM:613795, 12/48)
- EFEMP2 (EGF-like fibulin extracellular matrix protein 2): cutis laxa, autosomal recessive, type 1B (OMIM:614437, 1/1)
- CTC1 (CST telomere replication complex component 1): cerebroretinal microangiopathy with calcifications and cysts 1 (OMIM:612199, 2/13)
- ELN (elastin): Autosomal dominant cutis laxa (ORPHA:90348, occasional)
- COL3A1 (collagen type III alpha 1 chain): autosomal dominant Ehlers-Danlos syndrome, vascular type (OMIM:130050, 3/3); polymicrogyria with or without vascular-type Ehlers-Danlos syndrome (OMIM:618343, 1/1); Vascular Ehlers-Danlos syndrome (ORPHA:286, frequent)
- FILIP1 (filamin A interacting protein 1): neuromuscular disorder, congenital, with dysmorphic facies (OMIM:620775, 4/5)
- EFEMP1 (EGF-like fibulin extracellular matrix protein 1): cutis laxa, autosomal recessive, type 1d (OMIM:620780, 1/1)
- MSL2 (MSL complex subunit 2): Karayol-Borroto-Haghshenas neurodevelopmental syndrome (OMIM:620985, 3/25)
- B3GALT6 (beta-1,3-galactosyltransferase 6): B3GALT6-related spondylodysplastic Ehlers-Danlos syndrome (ORPHA:536467, frequent); Ehlers-Danlos syndrome, spondylodysplastic type, 2 (OMIM:615349, 4/10)
- ALDH18A1 (aldehyde dehydrogenase 18 family member A1): Autosomal dominant cutis laxa (ORPHA:90348, occasional); cutis laxa, autosomal dominant 3 (OMIM:616603, 8/8)
- COL5A1 (collagen type V alpha 1 chain): Multifocal Fibromuscular Dysplasia (OMIM:619329, 1/6)
- POLR3A (RNA polymerase III subunit A): Wiedemann-Rautenstrauch syndrome (ORPHA:3455, frequent)
- PYCR1 (pyrroline-5-carboxylate reductase 1): autosomal recessive cutis laxa type 2B (OMIM:612940, 6/6); PYCR1-related de Barsy syndrome (OMIM:614438, 1/1)
- ADAMTS2 (ADAM metallopeptidase with thrombospondin type 1 motif 2): Ehlers-Danlos syndrome, dermatosparaxis type (OMIM:225410, 3/3)
- SLC25A24 (solute carrier family 25 member 24): Fontaine progeroid syndrome (OMIM:612289, 4/5)
- CHD1 (chromodomain helicase DNA binding protein 1): Pilarowski-Bjornsson syndrome (OMIM:617682, 3/5); Intellectual disability-autism-speech apraxia-craniofacial dysmorphism syndrome (ORPHA:529965, frequent)
- ZMPSTE24 (zinc metallopeptidase STE24): Restrictive dermopathy (ORPHA:1662, very frequent)
- FBLN5 (fibulin 5): Autosomal dominant cutis laxa (ORPHA:90348, occasional)
- SUPT7L (SPT7 like, STAGA complex subunit gamma): FISCHER-ZIRNSAK PROGEROID SYNDROME (OMIM:621130, 1/1)
- COL1A1 (collagen type I alpha 1 chain): combined osteogenesis imperfecta and Ehlers-Danlos syndrome 1 (OMIM:619115, 2/2)
- TWIST2 (twist family bHLH transcription factor 2): Barber-Say syndrome (OMIM:209885, 2/12)
- SMAD2 (SMAD family member 2): Loeys-Dietz syndrome 6 (OMIM:619656, 1/5)
- IARS1 (isoleucyl-tRNA synthetase 1): Growth delay-intellectual disability-hepatopathy syndrome (ORPHA:541423, occasional)
- ZNF469 (zinc finger protein 469): Brittle cornea syndrome (ORPHA:90354, occasional)

Genes in whose patients this phenotype was looked for and not seen (2):
- EMILIN1 (elastin microfibril interfacer 1): arterial tortuosity-bone fragility syndrome (OMIM:620908, 0/5)
- PDGFRB (platelet derived growth factor receptor beta): ocular pterygium-digital keloid dysplasia syndrome (OMIM:621091, 0/3)
